# Rap protein signal transduction

Organism: Caenorhabditis elegans
Source: Gene Ontology annotations
Aspect: biological process
Evidence codes: IBA biological aspect of ancestor; IEA electronic annotation

An intracellular signaling cassette in which a small monomeric GTPase of the Rap subfamily relays a signal.

Genes annotated directly (2):
- rap-1 (Ras-related protein Rap-1): involved in, IEA; IBA
- rap-2 (small monomeric GTPase): involved in, IEA; IBA

Genes annotated directly: involved in, IBA (6):
- D1081.12 (Exported protein)
- D1081.4 (GTP-binding protein)
- pxf-1 (Rap guanine nucleotide exchange factor;Rap guanine nucleotide exchange factor 2)
- rap-3 (RAP homolog (vertebrate Rap GTPase family))
- Y34B4A.4 (Rap guanine nucleotide exchange factor 1;Ras-GEF domain-containing protein)
- ZK669.5 (GTP-binding protein Rheb;GTP-binding protein Rhes)

Identifier: GO:0032486
Parent terms: is a small GTPase-mediated signal transduction
